um2
Caenorhabditis elegans, WormBase anatomy annotations

Uterine muscle 2

Identifier: WBbt:0004880
Parent terms: is a uterine muscle, type 2

Genes expressed here (1):
- unc-53 (Adapter protein unc-53;Calponin-homology (CH) domain-containing protein): WBPaper00005353
